ciliary dyskinesia, primary, 47, and lissencephaly
Homo sapiens, GenCC gene-disease validity submissions

Identifier: MONDO:0030346

Genes (1):
- TP73 (tumor protein p73): strong (autosomal recessive, ClinGen) PMID:10716451 PMID:24309898; strong (autosomal recessive, PanelApp Australia) PMID:31130284 PMID:34077761; strong (autosomal recessive, G2P) PMID:34077761
